Organism: Homo sapiens
Source: ChEA3 tissue library, ovary
Content: genes co-expressed with the factor in samples of this tissue

Co-expressed genes (300):
SUDS3, NUP160, USP9X, SCAF11, RP11-161H23.10, AKAP4, RBM12B, ARHGEF2, RP11-536L3.4, RP11-354K4.1, AP004289.2, KNTC1, BEND7, FNBP4, RP11-618P13.1, IGFL4, ZCCHC8, DHX8, AC074019.2, POC1B, SSX1, LPAR4, MACO1, CSNK1A1, NCALD,
CHCHD3, DDX59, C1GALT1P1, RP11-428P16.2, NEU3, RP11-478C6.5, CDC73, RHOQP3, PYCR2, PDILT, NOM1, C3, RP11-177N22.2, ZNF749, SLITRK5, RIF1, MDM4, ZNF141, BAIAP2L1, KAT14, PMS2P6, SETDB1, NFYA, TOR1AIP1, ALX3,
OTUD7B, SLC25A48, SIGLEC10, GMPS, RP11-597A11.4, POMK, POU5F1P5, TEX9, EPRS1, MSH6, CTC-209L16.1, IGKV1D-22, DR1, MTND4P27, DCAF1, RP11-562A8.1, ZNF887P, MGA, EFHD2, ZNF678, AFG1L, ATP5PDP2, RP11-267M23.6, TCF12, KIF2B,
CEP350, RP11-478B11.2, TMC7, ATL3, RP11-1149M3.2, RLIM, CH17-140K24.5, RP11-638I8.1, CTRC, CCDC50, CAMSAP2, NDUFB8P2, SPRY1, RP11-97C18.1, ATAT1, DDN, TSPAN11, ANKRD26P4, INTS3, GTF2IP9, RP11-159D12.5, CHMP3, MATR3, AC069063.2, MTCO1P55,
SENP6, FDPSP2, AGGF1P10, SLC51A, CTD-2012B7.1, ZNF84, MTND5P31, ZNF607, RP11-154D6.2, RP11-359P18.6, RP11-76H14.2, CUBNP2, RP11-857B24.3, DNAJA1P5, MTND5P14, OR2Q1P, OR7E46P, SLC16A1P1, USP28, RP11-402P6.5, RPL23AP62, ZFYVE9P1, RP1-106C24.1, GRAMD4P1, SIGLEC27P,
PDLIM1P1, RBM15, RP11-296O14.2, OR2AT4, FUBP1, ABRA, PKP4, MAGEB4, ART1, PGBD4, RP11-374I15.1, S100Z, RCOR3, PDCD7, ZNF532, PRNT, RNASE11, KCNJ14, GBP1P1, RP11-333E13.2, ATXN7L3B, ZNF252P, SFT2D2, MTND6P22, KLHL33,
ASH1L, NHLRC2, KB-226F1.5, ZNF33B, PUM2, PRP4K, DENND11, FXR1, VPS52, MTCO1P43, TASOR2, EDRF1, ESF1, SMURF1, RP5-1047A19.6, RP4-725G10.4, CATSPER3, PSMC1P4, CCSAP, C20orf96, PCNX2, PTPN6, TRIM64EP, ARHGAP32, RP11-134E15.1,
RP11-44D5.1, HTN3, ABR, RP4-756H11.5, GCNT2, KCNAB1, FBXO24, STARD8, GTF2I, ZSCAN29, CROCCP3, AL592183.1, RP11-514O12.4, IGHV1-17, FES, KHDC4, ELK4, UBE2D1, CNTNAP3P1, OR5E1P, HNRNPH1P1, ALOX12, ZNF767P, CD84, HMHB1,
LMO4, SEC14L3, OTUD4P1, RPL14P1, TGIF2, GAL3ST2, SMAP2, UTP23, NTMT2, ZZZ3, ANKS3, PPP1R14BP2, ZNF595, SLC12A5, MTRFR, ZNF740, RP1L1, RP11-249L21.4, ARHGEF35, MTIF2, GPR137C, RP11-616K22.1, ZNF471, STK24, CICP8,
DOCK7, FAM231D, SLC38A1, JAKMIP1, PCDHAC1, RP1-232L22__B.1, SLFN5, GPR79P, RP11-532L16.1, RP11-844P9.2, RP11-1094M14.7, SLC35F3, ZNF518B, PTPN13, ITPRIPL1, MLLT3, SLC18A1, MTCO3P10, TAS2R30, BRD7, ZFYVE9, DDX42, RP11-313J2.1, ACTG1P16, EML4,
IFNK, BCL7C, HS6ST2, LYPD5, ZNF81, RP11-38O23.4, DDX6, PCGF7P, RSBN1, PTTG2, CLK4, ALDH5A1, RRP15, RP11-766F14.2, NSD1, AC024560.3, FTO, RP11-175P13.3, DYNLL1P4, SOCS2P2, LILRB4, TARBP1, ALMS1, ZNF823, RPGRIP1L,
HEPACAM, HNRNPU, HSP90AA1, ZNF501, HEATR1, AC109829.2, RARG, ZNF304, MORC4, IGKV1OR9-1, RTEL1P1, SRPK1, AC008072.1, RP4-640E24.1, KCNJ2, RP11-75L1.6, RP11-631M6.2, RP11-745H7.1, PCDHB17P, VPS33A, NBPF2P, H3P16, VANGL1, SVIL, RP11-241F15.3

Transcription factor: POGK (pogo transposable element derived with KRAB domain)
